regulation of exocytosis (GO:0017157)
Rattus norvegicus, miEAA, GO Annotations indirect mature

microRNAs (6):
- rno-miR-24-3p
- rno-miR-298-5p
- rno-miR-497-5p
- rno-miR-29b-3p
- rno-miR-29c-3p
- rno-miR-29a-3p
